# ZNF7 (zinc finger protein 7)

Organism: Homo sapiens
Source: ChEA3 tissue library, all tissues
Content: genes co-expressed with the factor in samples of this tissue

Co-expressed genes (300):
MPV17L, ZBTB8B, SLC35E3, GNRHR2, ZNF891, CA5A, ZNF713, TMEM192, FAM221A, TCF23, CYSLTR1, MORC4, RP11-307A17.2, ZBTB8A, RP11-10O17.1, TSLIG3C, TRIM73, C5AR2, ZNF793, RPS6KA5, METTL21A, ZNF785, AP4S1, SPRYD4, HINFP,
ZNF814, OPRD1, CFAP54, ZNF26, YWHAQP5, ZNF556, OLA1P3, USHBP1, MCF2L2, WTIP, AC156455.2, TMEM212, RILPL1, AC025335.1, FAM241A, SLC25A16, HCAR1, ACOT11, ZBTB25, PDZD7, ZNF557, C15orf40, ADAMTSL3, GABPB2, FTO,
NPFFR1, C2orf92, C4orf36, SAG, SFXN2, RP11-570L14.1, HERC2P5, ADGRD2, ASB3, MPLKIP, P2RX5-TAX1BP3, ZNF8, HERC2P8, PKD1L2, ASPA, RP5-1000K24.2, CYB5R5, CTD-2521M24.4, XRCC2, STPG1, PDE6A, FAM228B, CTC-281F24.3, ZNF431, C2orf81,
RP11-286N22.8, XPNPEP3, RPAP2, ZNF70, CCDC125, PSMG4, BCAS4, PCDHA4, CCDC30, MIPOL1, AGO3, FOXL2NB, CCDC122, WDPCP, PCDHB1, CATSPERG, TMEM45A, RPP14, TMEM213, NUGGC, NEDD4, POLR2J3, AP006285.1, AP006285.2, MORN3,
ORC4, AC073065.3, PAAF1, METTL2B, SLC35A3, CSPG4P12, TMEM266, PRR19, F2RL3, SCAND2P, LRRC57, AC016712.1, IZUMO2, LRMDA, ZNF674, FAAP24, ELMOD3, PEX26, RAD51D, CRPPA, HTN1, SLC27A5, CLN5, GSTO2, FRK,
OR7D2, BMS1P22, RP11-153M7.3, OPA3, ARIH1, ASB18, CHST12, ODF2L, SMAD2, TAF8, USP8, SLC36A2, CMB9-22P13.1, CMC2, KIAA1328, RP11-111M22.2, HNRNPA1P54, RP11-15G8.1, BLOC1S6, PGBD4, GPALPP1, CRYBB2P1, CDKL5, TFAP4, FSIP2,
PDE12, TRIM52, ZNF969P, LHFPL5, TRIM72, ZNF445, CRX, RASEF, ZNF665, RNFT2, CFAP97D1, ZNF500, CNR2, MTFMT, TLCD2, TRIM41, FBXO48, HYPK, ZC3H11D, ZNF383, ZKSCAN3, PTGR2, NIM1K, CFAP92, RP11-74M13.4,
ALG11, TOGARAM2, RP11-617J18.1, KCTD19, CHAF1B, AP005901.1, OPHN1, STOML1, ST3GAL2, SBF2, FAM227A, SHISA9, EXOSC6, CEACAM22P, CCDC157, RDH13, CYP3A5, ZNF527, HELB, RP11-455G16.1, EPB41L4A, AP1M1, SLC14A2, SLC25A45, ZNF626,
ZNF99, SULT1B1, C1orf167, SEC14L6, INO80C, TOR1AIP2, ZNF169, NOPCHAP1, CLN3, CFAP69, EFCAB11, TCAF2, LINC02210, KLHL33, KCNG4, SPATA6L, RP11-252A24.2, EP400P1, PCDHGA8, PDE4C, SLC9A4, OR7E94P, KCNE4, NMNAT1, DLEU1,
DMAC2L, RP11-586D19.1, MTRFR, NCMAP, INTU, RP11-646I6.3, RP11-229P13.2, SLITRK5, ZNF283, TMEM116, ZNF347, TMEM105, NFX1, ENOSF1, TSSC2, SFT2D3, ZDHHC24, ZNF442, MAP1LC3BP1, RP11-77H9.1, PPP5D1P, ATP6V0A2, MARVELD3, PFN1P2, POLN,
DRC8, EXD1, ACBD7, KCNJ5, C2CD3, RBM28, AC110926.4, ABCA9, RP11-1016B18.1, XKR9, CEP43, RHD, DZANK1, IGHVII-30-43, AL354828.2, ZNF774, GTF2IRD2, ZNF37A, MARVELD2, RP11-551L14.4, MDM4, ZNF234, CARD14, ZNF382, AC063976.7,
TRAPPC2, ZNF675, KIR3DX1, MOGAT3, HERC4, GRM6, STKLD1, AC074019.2, C12orf60, NAALADL2, SMIM31, ZNF716, TCEANC2, CCDC150, ZYG11A, ZNF791, CATSPER2, TSEN2, MBD5, GEMIN6, SPATA17, LDHAL6CP, ATP9B, AFG2A, INPP5B
